phosphatidylinositol-4,5-bisphosphate 5-phosphatase activity
Rattus norvegicus, Gene Ontology annotations

Catalysis of the reaction: 1-phosphatidyl-1D-myo-inositol 4,5-bisphosphate + H2O = 1-phosphatidyl-1D-myo-inositol 4-phosphate + phosphate.

Identifier: GO:0004439
Synonyms: PI(4,5)P2 5-phosphatase activity
Parent terms: is a phosphatidylinositol phosphate 5-phosphatase activity; is a phosphatidylinositol-4,5-bisphosphate phosphatase activity
Aspect: molecular function
Evidence codes: EXP inferred from experiment; IBA biological aspect of ancestor; IDA direct assay; IEA electronic annotation; ISO sequence orthology; ISS sequence or structural similarity

Genes annotated directly (11):
- Synj1 (synaptojanin 1): enables, IDA PMID:17097615; IDA (has input 1D-myo-inositol 1,4,5-trisphosphate; has input 1-phosphatidyl-1D-myo-inositol 3,4-bisphosphate(5-); has input 1D-myo-inositol 1,3,4,5-tetrakisphosphate(8-)) PMID:8552192; EXP PMID:9710239; IEA; 4 more
- Fig4 (FIG4 phosphoinositide 5-phosphatase): enables, ISO
- Inpp5e (inositol polyphosphate-5-phosphatase E): enables, EXP PMID:10405344; IEA; IBA; ISO
- Ocrl (OCRL, inositol polyphosphate-5-phosphatase): enables, IEA; ISS; IBA; ISO
- Inpp5k (inositol polyphosphate-5-phosphatase K): enables, IEA; IBA; ISO
- Synj2 (synaptojanin 2): enables, IDA PMID:38442648; IEA; ISS; IBA; 1 more
- Inpp5b (inositol polyphosphate-5-phosphatase B): enables, IEA; IBA; ISO
- Inpp5j (inositol polyphosphate-5-phosphatase J): enables, IEA; IBA
- Ptprq (protein tyrosine phosphatase, receptor type, Q): enables, IEA
- Plcd1 (phospholipase C, delta 1): enables, IDA PMID:21767260
- Inpp5d (inositol polyphosphate-5-phosphatase D): enables, IEA; ISS; ISO
